InterPro Predicted Protein Domain Annotations
Organism: Homo sapiens
Source: Harmonizome
Protein domains predicted for gene products based on sequence similarity to known domain signatures

## ORM1-like protein 3
Genes: ORMDL3

## Histidine-rich calcium-binding protein
Genes: HRC

## EAF family
Genes: EAF1, EAF2

## Lysyl-tRNA synthetase, class II, C-terminal
Genes: KARS1

## Rho-associated protein kinase 2
Genes: ROCK2

## Constitutive coactivator of PPAR-gamma-like protein 1
Genes: FAM120A

## Microtubule-associated serine/threonine-protein kinase, domain
Genes: MAST1, MAST2, MAST3, MAST4

## ICP0-binding domain of Ubiquitin-specific protease 7
Genes: USP7

## Translocon Sec61/SecY, plug domain
Genes: SEC61A1, SEC61A2

## Transcription elongation factor 1
Genes: ELOF1

## Aryldialkylphosphatase, zinc-binding site
Genes: PTER

## Adrenodoxin, iron-sulphur binding site
Genes: FDX1, FDX2

## Phosphoribosylformylglycinamidine synthase
Genes: PFAS

## Cytochrome c oxidase, subunit VIa, conserved site
Genes: COX6A1, COX6A2

## Alpha-actinin-4
Genes: ACTN4

## High mobility group nucleosome-binding domain-containing family
Genes: HMGN1, HMGN2, HMGN3, HMGN4, HMGN5

## Sorting nexin-5/6/32
Genes: SNX32, SNX5, SNX6

## Tissue factor/coagulation factor III
Genes: F3

## Enolase-phosphatase E1, eukaryotes
Genes: ENOPH1

## Uroplakin-3b-like
Genes: UPK3BL1

## RFX5, C-terminal
Genes: RFX5

## Multiprotein bridging factor 1, N-terminal
Genes: EDF1

## GPI ethanolamine phosphate transferase 1, C-terminal
Genes: PIGN

## NADH dehydrogenase [ubiquinone] 1 alpha subcomplex subunit 12
Genes: NDUFA12

## Ribokinase-like
Genes: ADK, ADPGK, NAXD, KHK, PDXK, RBKS

## Peptidase S9A, prolyl oligopeptidase
Genes: PREP, PREPL

## Sterol reductase, conserved site
Genes: DHCR7, LBR, TM7SF2

## Signal recognition particle receptor, beta subunit
Genes: SRPRB

## Ribosomal protein S25
Genes: RPS25

## V-ATPase proteolipid subunit
Genes: ATP6V0B, ATP6V0C

